microRNA set: protein methyltransferase activity
Species: Homo sapiens
Database: miEAA, miRPathDB GO Molecular function mature

microRNAs (10):
- hsa-miR-106b-3p
- hsa-miR-1224-3p
- hsa-miR-183-3p
- hsa-miR-186-5p
- hsa-miR-214-3p
- hsa-miR-27a-3p
- hsa-miR-346
- hsa-miR-615-3p
- hsa-miR-6730-3p
- hsa-miR-708-5p
